Organism: Homo sapiens
Source: Probes & Drugs

Targets (4):
- ABCB11 (ATP binding cassette subfamily B member 11): biochemical pActivity 4.07
- MTNR1B (melatonin receptor 1B): agonist; biochemical pActivity 10.0; cellular pActivity 9.95
- SIGMAR1 (sigma receptor chaperone 1): biochemical pActivity 5.05
- MTNR1A (melatonin receptor 1A): agonist; cellular pActivity 10.86; drug target

Compound: RAMELTEON
